Organism: Drosophila melanogaster
Source: singleCellBase
Tissue: Gut

Markers, PMID 31915294 (1):
Pgant4

Markers, PMID 31915294 (1):
Pgant4

Cell type: Cardiac cells, Gut
Papers: A cell atlas of the adult Drosophila midgut
